HLA-DQA1
Homo sapiens, Harmonizome dataset Pathway Commons Protein-Protein Interactions

major histocompatibility complex, class II, DQ alpha 1. HLA-DQA1 belongs to the HLA class II alpha chain paralogues. The class II molecule is a heterodimer consisting of an alpha (DQA) and a beta chain (DQB), both anchored in the membrane. It plays a central role in the immune system by presenting peptides derived from extracellular proteins. Class II molecules are expressed in antigen presenting cells (APC: B Lymphocytes, dendritic cells, macrophages). The alpha chain is approximately 33-35 kDa. It is encoded by 5 exons; exon 1 encodes the leader peptide, exons 2 and 3 encode the two extracellular domains, and exon 4 encodes the transmembrane domain and the cytoplasmic tail. Within the DQ molecule both the alpha chain and the beta chain contain the polymorphisms specifying the peptide binding specificities, resulting in up to four different molecules. Typing for these polymorphisms is routinely done for bone marrow transplantation. [provided by RefSeq, Jul 2008] (NCBI Entrez Gene Database, 3117)

Link: http://www.ncbi.nlm.nih.gov/gene/3117
Set type: interacting protein
Association: protein-protein associations from low-throughput or high-throughput protein-protein interaction data
Measurement: association by data aggregation

Genes (83):
ACTR1A ACTR1B APLP1 CD247 CD274 CD3D CD3E CD3G CD74 CDK7 CENPE CSK CTSA CTSB CTSC CTSD CTSE CTSF CTSH CTSK CTSO CTSS DNM1 DNM2 DNM3
DYNC1H1 DYNC1I1 DYNC1I2 DYNC1LI2 DYNC2H1 DYNC2LI1 DYNLL1 DYNLL2 GRAP2 HCRT HLA-DQB1 IKBKG KIF11 KIF15 KIF18A KIF20A KIF22 KIF23 KIF26A KIF2A KIF2B KIF2C KIF3A KIF3B KIF3C
KIF4A KIF4B KIF5A KIF5B KIFAP3 KLC1 KLC2 KLC3 KLC4 LAT LCK LCP2 LGMN LRIF1 OSBPL1A PAG1 PDCD1 PDCD1LG2 PLCG1 PRKCQ PTPN11 PTPN6 PTPRC RAB7A RACGAP1
RIF1 RILP SH3GL2 SPTBN2 TLE1 UBC UNC119 ZAP70
